Organism: Homo sapiens
Source: Harmonizome dataset CCLE Cell Line Gene Mutation Profiles
Set type: cell line
Association: gene-cell line associations by mutation of gene in cell line
Measurement: gene mutation by hybrid capture sequencing

Genes (148):
AAK1, ABCA3, ABL2, ACACA, ACACB, ADAM10, ADAM17, ADAM18, ADAM28, ADAMTS18, ADGRB3, AKAP12, AKAP6, ALK, ALPK1, APC, ARFGEF1, ASTN1, ATP13A5, BCL9, BCR, BIRC6, BRAF, CACNB2, CDK11B,
CDK6, CEP43, CHL1, CLTCL1, COL14A1, COQ8A, CREB3L2, CRYBG1, CSF3R, CSK, CXCL10, DAB1, DLC1, DLL1, DRD2, DYRK1A, EDN1, EIF4E, ELN, EPHA6, EPHB3, ERC1, ERCC2, FASN, FGFR3,
FLI1, FLNB, FLT4, FN1, GRIA3, GRIN2A, GUCY2C, GUCY2F, HNF1A, HOXA13, ILK, IRAK4, ITPR2, KALRN, KDR, KLK7, KMT2C, LCP1, LMNB1, LRP1B, LRP2, LRP6, MAF, MAML2, MAML3,
MAP3K11, MAP3K14, MAP4K5, MAPKAPK3, MAPKBP1, MAST2, MAST4, MCM3AP-AS1, MECOM, MED13L, MIEN1, MKRN3, MLLT6, MN1, MSH3, MYH10, MYLK3, NCAM1, NCOA2, NCOA3, NEK3, NFATC1, NLRP3, NOS2, NPM1,
NR1H2, NRK, NSD1, NTRK3, OMD, PAX3, PDZRN4, PGGT1B, PGR, PHF3, PIK3C3, PIK3R4, PIKFYVE, PKDCC, PKHD1, PLCG1, PLD1, PPARG, PPARGC1A, PRAG1, PRCC, PRKAR1A, PRKDC, PRKG1, PTEN,
PXDN, RELA, RGL4, RIMS2, RPS6KA5, SLC22A3, SORL1, STARD3, STK17A, STK31, TENM1, TESK1, TLE1, TLK1, TMEM123, TMPO, TNFRSF18, TNIK, TRIM33, TRRAP, TTN, UNC79, VEGFC

Gene list: MDST8
cell line derived from large_intestine (Cancer Cell Line Encyclopedia)
